fumarylpyruvate hydrolase activity
Mus musculus, Gene Ontology annotations

Catalysis of the reaction: fumarylpyruvate + H2O = fumarate + pyruvate + H+.

Identifier: GO:0034545
Parent terms: is a hydrolase activity, acting on carbon-carbon bonds, in ketonic substances
Aspect: molecular function
Evidence codes: IEA electronic annotation; ISO sequence orthology; ISS sequence or structural similarity

Genes annotated directly (1):
- Fahd1 (fumarylacetoacetate hydrolase domain containing 1): enables, ISS; IEA; ISO
